homoserine O-acetyltransferase activity
Escherichia coli K-12, Gene Ontology annotations

Catalysis of the reaction: L-homoserine + acetyl-CoA = O-acetyl-L-homoserine + CoA.

Identifier: GO:0004414
Parent terms: is a O-acetyltransferase activity
Aspect: molecular function
Evidence codes: IEA electronic annotation

Genes annotated directly (1):
- metA (homoserine O-succinyltransferase): enables, IEA
